# PMC2100342__F3

Organism: Homo sapiens
Source: Harmonizome dataset PFOCR Pathway Figure Associations 2023
Set type: pathway

Activation of NFKB via the classical and the alternative pathway (Pathway Figure Optical Character Recognition, )

Genes (8):
VCAM1, CCL21, RELB, CXCL12, RELA, LTBR, REL, CXCL13

Study: PMC2100342
Link: https://pfocr.wikipathways.org/figures/PMC2100342__F3.html
